negative regulation of megakaryocyte differentiation
Homo sapiens, Gene Ontology annotations

Any process that stops, prevents, or reduces the frequency, rate or extent of megakaryocyte differentiation.

Identifier: GO:0045653
Synonyms: down regulation of megakaryocyte differentiation; down-regulation of megakaryocyte differentiation; downregulation of megakaryocyte differentiation
Parent terms: is a negative regulation of myeloid cell differentiation; is a regulation of megakaryocyte differentiation
Regulates: negatively regulates megakaryocyte differentiation
Aspect: biological process
Evidence codes: IDA direct assay; IMP mutant phenotype; ISS sequence or structural similarity

Genes annotated directly (6):
- MIR486-1 (microRNA 486-1): involved in, IMP PMID:25857263
- PRMT1 (protein arginine methyltransferase 1): involved in, IDA PMID:20442406
- PF4 (platelet factor 4): involved in, IDA PMID:2140694
- CIB1 (calcium and integrin binding 1): involved in, ISS
- MYB (MYB proto-oncogene, transcription factor): involved in, IMP PMID:25857263
- H4C1 (H4 clustered histone 1): involved in, IDA PMID:18474616
